# Prostate_Chandran07_307genes

Organism: Homo sapiens
Source: GeneSigDB
Tissue: Prostate
Study organism: Human
Platform: affy_HG-U95Av2
Source paper: PMID 17430594, tableS31

Supplemental Table 3 - Genes identified as regulated by both Affymetrix and Codelink platforms

Genes (237):
CRYBG1 SH3BGRL PIGB ZNF652 RPL37 LRP10 ERGIC3 SLC2A10 ESRP1 LTBP4 PPP1R12A G3BP2 INTS10 CAB39L EPHB6 GPX7 NOA1 PTPRK MOB4 PHKG1 FAM120A ZNF627 MACF1 TIMP3 SSPN
ECE1 RGPD6 SEC22C ITPKB Y_RNA SLC66A3 RFLNB PRPF8 EPS15 SNX5 DYNC1I2 PTPRN2 MTRFR LRRK1 TNFRSF14 MAP2K3 PEX11B PNRC2 AURKA HELZ DIAPH1 SS18 GRIP1 TMEM18 PCOLCE
PCCA CASTOR1 FAM219B TOMM20 RPS9 MRGPRF SLC20A2 TMC4 IDH3A YPEL5 RHOA ILK DSTN LIMS2 CWH43 SIAH2 PAMR1 DNAJB5 ANXA11 PYM1 MTF2 ZDHHC4 MID1IP1 WDR1 MATN2
FBLN1 NCOR1 MRPL10 IER2 ANXA4 RACGAP1 ADPRM ADNP HNRNPD NECAB3 MAOB SPAG7 PNN LGALS3 HSPE1 CGNL1 VPS13D GPRASP2 APCDD1 TMEM245 FOSB CTDSP1 TM9SF3 LAMP1 OAZ1
ATP5F1A CPNE3 LTN1 LGMN FSCN1 TTC17 NCOA3 FXYD3 SLC71A1 SOD1 TACC1 AC006978.6 CCNT1 ABHD16A BABAM2 CCNB1 NBR1 CDC40 CDIPT TRAPPC10 PYGB TULP4 TMSB10 SEPTIN10 ALDH3A2
RALB PAAF1 GMPS AL645728.2 TMEM230 HBE1 SMC4 BCL6 COPZ1 CDKN2D PSAP AHCYL1 TPM1 RP11-48B14.2 DIP2B RAB27B PIK3CB COQ8A FNBP4 BCKDHA BCAS1 GID8 RAB34 SLC4A7 NPTN
PPT1 TNPO2 MSL1 LUC7L3 COX18 NSFL1C CD151 PPP2R5C SCRN2 SQOR CENPC NAGK SLC12A4 HSBP1 CAMTA1 IGFBP2 FOSL2 BTG2 KANK1 NIPSNAP2 FUCA1 RBL2 UBE2D3 OLFML3 KLF3
CIRBP RARRES2 CAMK2G AKAP11 PEX3 LRRFIP1 CNPY2 HRAS ECHDC1 DHRS12 SRSF8 NDUFS4 SCAPER ISL1 DENND4C PRSS8 DUSP1 GOSR1 NT5C2 FUNDC2 INTS13 PPP3CA HADHA WTAP VPS26A
SATB1 AZGP1 CILK1 DHRS1 INTS14 KIAA0319L NACC1 DAP3 JMJD6 METAP1 TPRG1L CNN3 CLDN15 SYTL1 EFNA3 GRHPR SLU7 OAT PHF11 AK3 PLIN3 PKP1 ZC3HAV1 MTDH ANK3
C1S IWS1 NARS1 WWTR1 SDF4 DNAJB12 PRUNE2 E2F3 RNF19A PBXIP1 LRPAP1 ZC3H11A
